Organism: Homo sapiens
Source: LncTarD

Positively regulated targets (12):
- MYC (MYC proto-oncogene, bHLH transcription factor): Non-small cell lung cancer, epithelial to mesenchymal transition(+);cell stemness(+); PMID 30485693
- SNAI2 (snail family transcriptional repressor 2): Gallbladder cancer, cell migration(+);cell invasion(+); PMID 25893892
- MIR211 (microRNA 211): Non-small cell lung cancer, epithelial to mesenchymal transition(+);cell stemness(+); PMID 30485693
- PROM1 (prominin 1): Non-small cell lung cancer, epithelial to mesenchymal transition(+);cell stemness(+); PMID 30485693
- VIM (vimentin): Gallbladder cancer, cell migration(+);cell invasion(+); PMID 25893892
- ZEB1 (zinc finger E-box binding homeobox 1): Hepatocellular carcinoma, cell metastasis(+);cell invasion(+);epithelial to mesenchymal transition(+); Gallbladder cancer, cell migration(+);cell invasion(+); PMID 29228420, 25893892
- ROCK1 (Rho associated coiled-coil containing protein kinase 1): Hepatocellular carcinoma, cell proliferation(+);cell migration(+);cell invasion(+); PMID 30279202
- vimentin: Non-small cell lung cancer, epithelial to mesenchymal transition(+);cell stemness(+); PMID 30485693
- SOX2 (SRY-box transcription factor 2): Non-small cell lung cancer, epithelial to mesenchymal transition(+);cell stemness(+); PMID 30485693
- SNAI1 (snail family transcriptional repressor 1): Non-small cell lung cancer, epithelial to mesenchymal transition(+);cell stemness(+); PMID 30485693
- NANOG (Nanog homeobox): Non-small cell lung cancer, epithelial to mesenchymal transition(+);cell stemness(+); PMID 30485693
- POU5F1 (POU class 5 homeobox 1): Non-small cell lung cancer, epithelial to mesenchymal transition(+);cell stemness(+); PMID 30485693

Negatively regulated targets (2):
- CTNNB1 (catenin beta 1): Gallbladder cancer, cell migration(+);cell invasion(+); PMID 25893892
- IRS1 (insulin receptor substrate 1): Non-small cell lung cancer, epithelial to mesenchymal transition(+);cell stemness(+); PMID 30485693

Regulator (lncRNA or gene): IATPR (ITGB1 adjacent tumor promoting lncRNA)
